# pyrimidine ribonucleoside monophosphate metabolic process

Organism: Xenopus tropicalis
Source: Gene Ontology annotations
Aspect: biological process
Evidence codes: IEA electronic annotation

The chemical reactions and pathways involving pyrimidine ribonucleoside monophosphate, a compound consisting of a pyrimidine base linked to a ribose sugar esterified with phosphate on the sugar.

Genes annotated directly (1):
- cda (cytidine deaminase): acts upstream of or within, IEA

Further genes annotated to more specific terms (9):
uck2, upp2, dhodh, upp1, uckl1, umps, cad, LOC116407971, uck1

Identifier: GO:0009173
Synonyms: pyrimidine ribonucleoside monophosphate metabolism
Parent terms: is a pyrimidine nucleoside monophosphate metabolic process
Child terms with annotated genes: pyrimidine ribonucleoside monophosphate biosynthetic process (9); UMP metabolic process (9)
